ZNF222 (zinc finger protein 222)
Homo sapiens, ChEA3 tissue library, retina

Content: genes co-expressed with the factor in samples of this tissue

Co-expressed genes (300):
ZNF304, ZNF565, ZNF211, ZNF404, AMZ2P1, AC006449.1, AC006449.2, ZNF627, AC084219.2, ZNF227, ZNF416, ZNF146, RNFT1, RRAGB, ZNF461, ZNF175, EPX, ZNF763, ARMCX3, ARMCX5, SS18L1, ZNF607, CFDP1, RTL5, ELP2,
RAB28P5, ZBTB33, ZNF57, ST13, EIF3L, CASC3, ZNF18, SMG8, ZCCHC3, ZNF134, RSPH14, ZNF180, RBBP9, MIS12, USP27X, GSPT2, PGBD3, KRT10-AS1, METTL9, ZNF260, DERL2, NPIPA7, IST1, EIF1B, VN1R108P,
RANP4, MORF4L1, PRUNE1, ZNF32, ZNF671, ZNF550, ZSWIM3, SPCS2, SLC25A17, OCIAD1, ZNF816, PARP16, ZNF473, RPL39, C21orf91, SLC39A6, TRAPPC2B, IFT52, ARMCX1, DHX40, NPIPP1, PIGU, TMEM254, ZNF45, ODAD4,
COMMD2, RPL22, SHLD1, RP11-468E2.1, TIGD7, RFPL3S, ZFAND5, TAF7, CTD-2583A14.11, ZNF614, COPZ1, ZNF329, SIAH1, WASH4P, USP51, ZNF823, WDR82, RP5-981L23.2, ZNF112, ZNF137P, HSBP1, RBMX, TDRP, POLDIP3, AC115617.2,
SPIN3, ZNF230, SRR, ZFP1, CTD-2207O23.12, ANAPC13, PATZ1, NKRF, RNMT, LRCH2, UBE2R2, ZNF664, CH17-258A22.4, TM6SF2, YJEFN3, EBAG9, PEX12, ZNF615, ADNP, RPS11, BEX4, IPO5P1, COIL, ZNF433, ZNF232,
ZNF223, DCAF7, ACTR10, MT-CO3, RPL7, MAGEH1, ELP1, ZNF625-ZNF20, ZNF77, ZNF20, ZNF420, UBA2, BTF3L4, ZNF350, DRAM2, MKS1, ZNF302, RP11-572P18.1, AC006486.9, ZNF274, ZNF582, SNX11, MAP2K4, CWC25, SRSF6,
EIF3E, ZNF443, PAN2, SLC35A1, AC016582.2, ABITRAM, ZNF547, NEDD4L, MMD, RPL26, TMLHE, ZNF181, CHKB, DLG3, H1-0, AC006116.22, ARMCX6, RPL30, TMEM185A, VTA1, CBX1, MSL1, RPS4X, PAFAH1B1, ZNF781,
GABARAP, FBXO7, AARSD1, ZFP90, ZSCAN32, FOXO4, FMR1, AXIN2, ACAD8, IDH1, GID8, ZNF317, ZIK1, ZNF606, RPL23, RIOK3, COX8C, RP11-697E2.6, YBEY, RPL23AP49, RCHY1, RTL6, SRRD, TMEM167A, ATXN10,
RPL9P8, TVP23C-CDRT4, AP000275.65, ARL2-SNX15, MED31, DCTN4, RBIS, DRICH1, GSTA4, KAT14, CTPS2, RP11-677M14.5, PHKA2, ZNF266, VSIG10L, ZNF182, C19orf12, PPP2R3C, TRIP4, RPL24, ZNF449, CTD-2369P2.12, H3P16, TTC3, EIF3H,
SYF2, NPIPA3, POLR3F, GPCPD1, TSPAN6, PAXBP1, DYNLT1, RNF5, RAMAC, RPS24, TRAPPC13P1, VIPAS39, MTSS1, PNPLA3, LYSET, HNRNPH3, ANKRD49, ZRSR2, EIF2B5, SRSF5, RADX, ZNF24, RWDD2A, N4BP1, DNALI1,
TBC1D26, ZNF711, LMBRD1, TSPYL3, SULT1A3, UBE2E1, CHRNA3, ING4, RPS27, ZNF133, GCSHP5, RPS3A, ZNF737, RPL12P28, ZNF263, EIF4A2, EIF1, NBDY, ZNF610, NUDT21, IGLV5-52, VBP1, MRPL45, AC024937.4, DPY19L3,
SMARCE1, ZNF682, UBE2E3, SLC7A6OS, HSDL1, NIPSNAP1, DDX5, AC015688.3, RMDN3, RP11-255H23.2, PWWP3B, ZNF776, MBTPS2, ZMAT1, ZNF491, AZI2, HNRNPUL2, CCNI, RNF185, ZNF551, IFT27, CTC-559E9.6, NUDT11, OSTN, TSPYL4
